positive regulation of norepinephrine secretion
Mus musculus, Gene Ontology annotations

Any process that increases the frequency, rate or extent of the regulated release of norepinephrine.

Identifier: GO:0010701
Parent terms: is a regulation of norepinephrine secretion; is a positive regulation of catecholamine secretion
Regulates: positively regulates norepinephrine secretion
Aspect: biological process
Evidence codes: IEA electronic annotation; ISO sequence orthology; ISS sequence or structural similarity

Genes annotated directly (3):
- Kcnb1 (potassium voltage gated channel, Shab-related subfamily, member 1): involved in, ISS; ISO; IEA
- Oxt (oxytocin): involved in, ISO; IEA
- Stx1a (syntaxin 1A (brain)): involved in, ISS; ISO; IEA

Genes annotated directly: involved in, ISO (4):
Agt, Plcd1, Oxtr, Adora2b
